Abnormal Long Bone Epiphyseal Plate Morphology MP:0003055
Mus musculus, Enrichr library MGI Mammalian Phenotype Level 4 2024

Set type: genes associated with a phenotype
Resource: http://www.informatics.jax.org/

Genes (66):
Acp5, Adamts10, Adamtsl2, Arid5b, Atf2, Cant1, Cav1, Cdkn1c, Col10a1, Col11a1, Col2a1, Comp, Csf1r, Dym, Ebf1, Ebf2, Egr2, Esr1, Esr2, Evc2, Fgfr3, Flnb, G6pc1, Galns, Gdf5,
Ghr, Gsn, GULOP, Hspg2, Itga10, Lbr, Lep, Lgals3, Matn1, Matn3, Mex3c, Mgp, Mir140, Mitf, Mmp14, Mmp9, Nfix, Nos3, Nppc, Npr2, Papss2, Phex, Pitx1, Poc1a, Prg4,
Prkar1a, Pth1r, Pthlh, Ror2, Runx2, Slc10a7, Smarcal1, Thra, Thrb, Tle4, Tm7sf2, Tnfrsf11b, Tnfsf11, Tnni2, Tns3, Twsg1
